Organism: Homo sapiens
Source: Enrichr library Rare Diseases AutoRIF Gene Lists
Set type: genes associated with a disease
Resource: https://amp.pharm.mssm.edu/geneshot/

Genes (115):
- RARA (retinoic acid receptor alpha)
- PTPN6 (protein tyrosine phosphatase non-receptor type 6)
- ARHGEF1 (Rho guanine nucleotide exchange factor 1)
- MPL (MPL proto-oncogene, thrombopoietin receptor)
- ASXL1 (ASXL transcriptional regulator 1)
- VDR (vitamin D receptor)
- FAS (Fas cell surface death receptor)
- MYB (MYB proto-oncogene, transcription factor)
- ABO (ABO, alpha 1-3-N-acetylgalactosaminyltransferase and alpha 1-3-galactosyltransferase)
- BIRC5 (baculoviral IAP repeat containing 5)
- IDH1 (isocitrate dehydrogenase (NADP(+)) 1)
- BCR (BCR activator of RhoGEF and GTPase)
- CD22 (CD22 molecule)
- CD38 (CD38 molecule)
- IL10 (interleukin 10)
- TF (transferrin)
- CD19 (CD19 molecule)
- NRAS (NRAS proto-oncogene, GTPase)
- CA2 (carbonic anhydrase 2)
- CDKN1A (cyclin dependent kinase inhibitor 1A)
- PTPN11 (protein tyrosine phosphatase non-receptor type 11)
- SRC (SRC proto-oncogene, non-receptor tyrosine kinase)
- SYK (spleen associated tyrosine kinase)
- IDH2 (isocitrate dehydrogenase (NADP(+)) 2)
- CD44 (CD44 molecule (IN blood group))
- CR1 (complement C3b/C4b receptor 1 (Knops blood group))
- MLLT3 (MLLT3 super elongation complex subunit)
- PML (PML nuclear body scaffold)
- PBX1 (PBX homeobox 1)
- HOXA9 (homeobox A9)
- FGFR1 (fibroblast growth factor receptor 1)
- AIDA (axin interactor, dorsalization associated)
- TNF (tumor necrosis factor)
- HPRT1 (hypoxanthine phosphoribosyltransferase 1)
- CD4 (CD4 molecule)
- TTPA (alpha tocopherol transfer protein)
- LIF (LIF interleukin 6 family cytokine)
- CR2 (complement C3d receptor 2)
- RUNX1T1 (RUNX1 partner transcriptional co-repressor 1)
- TLR4 (toll like receptor 4)
- ABCG2 (ATP binding cassette subfamily G member 2 (JR blood group))
- MDM2 (MDM2 proto-oncogene)
- PTGS2 (prostaglandin-endoperoxide synthase 2)
- PRAME (PRAME nuclear receptor transcriptional regulator)
- TERT (telomerase reverse transcriptase)
- BAD (BCL2 associated agonist of cell death)
- MYC (MYC proto-oncogene, bHLH transcription factor)
- GAL (galanin and GMAP prepropeptide)
- PLCB1 (phospholipase C beta 1)
- EZH2 (enhancer of zeste 2 polycomb repressive complex 2 subunit)
- FLT3 (fms related receptor tyrosine kinase 3)
- GAN (gigaxonin)
- EPO (erythropoietin)
- TET2 (tet methylcytosine dioxygenase 2)
- CASP3 (caspase 3)
- EFS (embryonal Fyn-associated substrate)
- CD40 (CD40 molecule)
- BCL2L1 (BCL2 like 1)
- CDKN1B (cyclin dependent kinase inhibitor 1B)
- MYH11 (myosin heavy chain 11)
- TP53 (tumor protein p53)
- HLA-A (major histocompatibility complex, class I, A)
- CD34 (CD34 molecule)
- CD33 (CD33 molecule)
- NCAM1 (neural cell adhesion molecule 1)
- TOP2A (DNA topoisomerase II alpha)
- STAT3 (signal transducer and activator of transcription 3)
- PDGFRB (platelet derived growth factor receptor beta)
- CD36 (CD36 molecule (CD36 blood group))
- PGP (phosphoglycolate phosphatase)
- RHO (rhodopsin)
- TLR2 (toll like receptor 2)
- RUNX1 (RUNX family transcription factor 1)
- GATA2 (GATA binding protein 2)
- CD5 (CD5 molecule)
- JAK2 (Janus kinase 2)
- CXCR4 (C-X-C motif chemokine receptor 4)
- TAL1 (TAL bHLH transcription factor 1, erythroid differentiation factor)
- BCL2 (BCL2 apoptosis regulator)
- GALE (UDP-galactose-4-epimerase)
- CD86 (CD86 molecule)
- CD7 (CD7 molecule)
- TG (thyroglobulin)
- ETV6 (ETS variant transcription factor 6)
- F3 (coagulation factor III, tissue factor)
- CBFB (core-binding factor subunit beta)
- PLAUR (plasminogen activator, urokinase receptor)
- GATA1 (GATA binding protein 1)
- CEBPA (CCAAT enhancer binding protein alpha)
- LYN (LYN proto-oncogene, Src family tyrosine kinase)
- MSC (musculin)
- CDK4 (cyclin dependent kinase 4)
- CREBBP (CREB binding lysine acetyltransferase)
- GSTP1 (glutathione S-transferase pi 1)
- DNMT3A (DNA methyltransferase 3 alpha)
- CD2 (CD2 molecule)
- AFF1 (ALF transcription elongation factor 1)
- NPM1 (nucleophosmin 1)
- NF1 (neurofibromin 1)
- NRM (nurim)
- BAX (BCL2 associated X, apoptosis regulator)
- KIT (KIT proto-oncogene, receptor tyrosine kinase)
- MPO (myeloperoxidase)
- NUP98 (nucleoporin 98 and 96 precursor)
- KRAS (KRas proto-oncogene, GTPase)
- IL3 (interleukin 3)
- MAG (myelin associated glycoprotein)
- CSF3R (colony stimulating factor 3 receptor)
- ABL1 (ABL proto-oncogene 1, non-receptor tyrosine kinase)
- SCT (secretin)
- MMUT (methylmalonyl-CoA mutase)
- REN (renin)
- CD14 (CD14 molecule)
- CDKN2A (cyclin dependent kinase inhibitor 2A)
- WT1 (WT1 transcription factor)

Gene set: Acute myeloblastic leukemia type 4
